mesonephric duct development
Homo sapiens, Gene Ontology annotations

The process whose specific outcome is the progression of a mesonephric duct over time, from its initial formation to a mature structure. A mesonephric duct is a tube drains the mesonephros.

Identifier: GO:0072177
Synonyms: Wolffian duct development
Parent terms: is a mesonephric tubule development; is a nephric duct development
Child terms with annotated genes: mesonephric duct morphogenesis (2)
Aspect: biological process
Evidence codes: IEA electronic annotation; IEP expression pattern

Genes annotated directly (4):
- WNT11 (Wnt family member 11): involved in, IEP PMID:9757009
- LHX1 (LIM homeobox 1): involved in, IEA
- PKD2 (polycystin 2, transient receptor potential cation channel): involved in, IEP PMID:11891195
- PKD1 (polycystin 1, transient receptor potential channel interacting): involved in, IEP PMID:11891195

Further genes annotated to more specific terms (2):
OSR1, GPC3
